Organism: Homo sapiens
Source: Harmonizome dataset PFOCR Pathway Figure Associations 2023
Set type: pathway

Genes (34):
- STRAP (serine/threonine kinase receptor associated protein)
- ACVR2A (activin A receptor type 2A)
- SMURF2 (SMAD specific E3 ubiquitin protein ligase 2)
- JUN (Jun proto-oncogene, AP-1 transcription factor subunit)
- INHBA (inhibin subunit beta A)
- ENG (endoglin)
- DAB2 (DAB adaptor protein 2)
- LTBP3 (latent transforming growth factor beta binding protein 3)
- IGSF1 (immunoglobulin superfamily member 1)
- BMP6 (bone morphogenetic protein 6)
- SKIL (SKI like proto-oncogene)
- SMAD4 (SMAD family member 4)
- INHBC (inhibin subunit beta C)
- INHA (inhibin subunit alpha)
- SMURF1 (SMAD specific E3 ubiquitin protein ligase 1)
- GDF9 (growth differentiation factor 9)
- TGFBR1 (transforming growth factor beta receptor 1)
- BMPR2 (bone morphogenetic protein receptor type 2)
- BMP2 (bone morphogenetic protein 2)
- PML (PML nuclear body scaffold)
- SMAD3 (SMAD family member 3)
- TGFBI (transforming growth factor beta induced)
- TGFBR3 (transforming growth factor beta receptor 3)
- SKI (SKI proto-oncogene)
- ACVR2B (activin A receptor type 2B)
- BMP4 (bone morphogenetic protein 4)
- INHBB (inhibin subunit beta B)
- NCOA3 (nuclear receptor coactivator 3)
- HIPK2 (homeodomain interacting protein kinase 2)
- RNF111 (ring finger protein 111)
- FMOD (fibromodulin)
- SMAD2 (SMAD family member 2)
- SMAD7 (SMAD family member 7)
- TGFB2 (transforming growth factor beta 2)

Set: PMC2713831__F5
Local Network Topology in Human Protein Interaction Data Predicts Functional Association (Pathway Figure Optical Character Recognition, )
Study: PMC2713831
Link: https://pfocr.wikipathways.org/figures/PMC2713831__F5.html
